# All Gap probes

Organism: Homo sapiens
Source: Enrichr library Enrichr Users Contributed Lists 2020
Set type: gene lists contributed by users
Resource: https://maayanlab.cloud/Enrichr

Up-regulated or higher (634):
CLIC1 RNASEH2B CCDC90B DGUOK SUMO3 METAP2 SUMO2 OPTN TMEM123 CD302 UBE2Q2 CCR2 TOR1AIP1 EFR3A CLEC2D OSTC KRCC1 MTDH STK17B ERH CNOT8 RPLP0 BOLA2 JAZF1 BIRC3
UBE2E1 SNHG5 RPL19 PSMD6 CBFB CEBPZ PRDX3 ACP1 EEF1A1P5 COPS5 SH3BGRL RPS29 MED28 SSR1 KLHDC2 TIMM23B TM2D1 ACTR10 RPL9 CLEC12A YPEL5 WSB1 UBL5 CD47 PLEKHA1
GMFB NDUFA8 NECAP1 SEC61B TRMT112 CLNS1A PPP1CC RPL24 DDX18 ACTL6A CD24 SUCLG1 XPO1 CLK1 NDUFS5 PCMTD1 TOMM20 PTGES3 RPS8 TOMM6 COX7C S100A8 RPL27 RBX1 NDUFA13
FNTA LSM14A RPSA RNASE2 OCIAD2 MAP3K7 RBM25 RAB8B SOD1 DNAJA2 IRF2BP2 CGGBP1 NDUFB3 PSMC2 RPS2 PRDX1 RPS6 REEP5 KLHL5 RPS24 GLO1 TMED2 TIMM23 EIF3K GGPS1
EIF3M SSBP1 ZMPSTE24 BOLA2B RPS27A GIMAP7 MYL6 DPYD RPL12 PRICKLE4 VPS26A MIS12 VBP1 RPL27A NDUFS3 CDC26 BNIP2 SRP54 COXFA4 RPL7A PPA1 BIRC2 DDX21 PHB2 NDUFB5
GNA13 ID2 UBQLN1 CD3D SPCS1 DPY30 UBE4A BTAF1 COX17 LEPROTL1 TPT1 RCBTB2 SDHB RPL26 ARL6IP1 CHD9 UXT UBXN4 NDUFA12 TMEM59 CDKN1B ZNHIT3 RPS3 PSMG2 NAP1L4
UQCRC2 ORMDL1 LYST RNGTT CASP1 NDUFB8 MDH1 AZIN1 ATP6V1G1 SMNDC1 PCNP MRPL24 RPS27 KLHL12 MRPL51 CD48 EIF3H HDDC2 TOMM22 MRPL18 TOMM7 RPL31 SLTM DBI HINT1
VAMP8 PTGER2 NHP2 WDFY1 RHOT1 GHITM HDAC2 CLIP1 OCIAD1 UBQLN2 DEFA5 RAN MRPL33 FAM107B EEF1G ARL6IP5 PJA2 PSMA6 CYBB GMFG AIDA SERPINB1 PSMB1 RPL39 RPL22
PIGM UQCRHL FNBP4 FBXO33 CISD1 TMSB10 CHD1 NCK1 GSTO1 MRPL21 SF3B1 RNF14 SNX3 PRKAA1 RPL36AL FBXO11 GLOD4 GTF3A HEXB NUP88 TMEM60 RPS18 PAPOLA IGBP1 NIN
ZRANB2 RPL11 BAZ2B RPL3 LCN2 COMMD1 DIABLO CPNE3 DCP2 VPS36 NSL1 RPS10 CAB39 EBAG9 MRPS21 INTS10 LDHA CNIH4 DNAJA1 BCLAF1 SSR2 HIGD1A LSM1 NSMCE4A LDHB
PPCS PARK7 UQCRFS1 COX7A2L HPRT1 MOAP1 UBE2N TMEM14B RIOK3 ADD3 RPS17 CD36 UNC50 NME2P1 DDX1 RPS20 NSMAF SLC44A1 MIF SNHG6 TFRC DEK RWDD1 PDCD6 OSBPL8
SETSIP PEA15 SACM1L SCYL2 COX7A2P2 DAP3 HNRNPA2B1 POMP RASGRP1 CRBN SYPL1 COQ10B UQCRFS1P1 PPIL3 PPP2R3C BNIP3L NFKBIZ ZMYND11 RPL23 SRPK1 EEF1B2 WTAP DENR ZBED5 TMX1
LSM5 CXCR4 ETFA RPLP1 MAL CDC40 GOLGA7 ROMO1 ARL5A PSMA5 RPL30 ATG12 ANGEL2 SPPL2A COX6A1 CHCHD2 TAX1BP1 KBTBD11 GNG10 ARL8B TMEM181 NME1-NME2 UQCRQ RPL35A HNRNPA0
IGBP1C NOP58 NME1 DUSP12 CD52 THOC7 RPS25 PIGY MIER1 UBE2D3 PPM1B ABI1 ITM2A KPNA4 RBM34 PAG1 NCBP2L UBP1 OGT DYNLT1 ARGLU1 RPL17 ZBTB33 MATR3 MORF4L1
LYRM1 ZNF878 USP16 CAMLG RPS14 XRN1 RPL7 PSMB7 MRPL43 CD3G GLRX TM2D3 TMEM41B NIF3L1 RSL1D1 GTF2A2 GGNBP2 NDUFAB1 MS4A6E SLMAP CCT2 UBE2J1 TRAM1 NDUFV2 POLE3
MRFAP1 FBL RAB9A ACSL4 RSRC2 PGK1 ZDHHC6 GTPBP4 TMED5 TMCO1 CHCHD2P9 MMADHC GYG1 RALA POLB ERP29 PPA2 GPBP1 RPAIN RNF7 EEF1A1 RAB10 STAG2 PSTPIP2 VPS29
CAMP TBCA CREG1 RPL32 ANXA1 SET EIF3E S100A9 RPL36A CLDND1 DEGS1 CAPZA2 DPM1 RPS13 RPL4 VAMP5 THUMPD1 NCBP2 PPP1CB RNASE3 SNX2 VDAC3 ZNHIT1 POLR2H ACTR3
MRPL23 COMMD3 PPP2CA ZMYM6 GZMA DERL1 UBE2A RPS5 CMPK1 MS4A6A LRRN3 NAP1L1 DYNC1LI2 RANBP1 MAP3K1 NDUFA2 PSMA3 NGRN RPL13 SNRPD2 PFDN5 ANXA7 SRP9 FAU EXOSC3
ANAPC13 ANXA3 SP3 RPL10A DAD1 COX6C EBNA1BP2 SUZ12 SSR4 GALC POLR3GL NDUFB7 MBNL1 PARL CHMP5 RPL5 AMD1 SIVA1 EIF4E3 COX7A2 TXNDC17 ASNSD1 PNRC2 GAPT CCPG1
PSMB4 LEMD3 RHEB DMTF1 TTC13 FBXL5 PEPD MTMR11 PSMA1 AK3 HSP90AA1 MGST3 FOXN2 VAMP7 GLUD1 SNRPG GLUD2 SNRPF CEPT1 ATF4 TSLIG3A SEC11C EIF4A2 RPL6 RPS9
RPS16 SMAD4 PRDM1 ILF2 HEBP2 SPTLC1 WDR33 RPSA2 SYF2 PRNP C1QBP VEZF1 SLC35A1 RPA3 SS18L2 NDUFA1 RPL15 TBPL1 PPP3CB GNL2 G3BP2 GPR65 UBE2NL CCNG1 SEC11A
UQCRH MAT2B RPL26L1 FRG1 POLE4 KAT2B TPT1P8 RPS3A STRAP SH2D1A RPL13A MRPS24 AKTIP SNRPB2 STARD7 LAMP2 NSA2 DERA TMEM9B TMED7 UBL3 RGS18 RPL36 BUB3 FAM13B
TMEM218 SNRPGP15 GTF2E2 COX5B ASGR1 RPS4X RPLP0P6 TDG TXN RPL21 COX5A PCID2 PPHLN1 REXO2 TMED7-TICAM2 CLEC4A ITGB1 USO1 IFNGR1 TMBIM4 FEZ2 PTMA TMEM203 CTSH CCDC59
CDC42SE2 DHX15 COX4I1 GPN1 SDHD PCMT1 NDUFB2 EXOSC1 SFT2D1 ADSL FAM111A LPIN1 PLRG1 LY86 ITGB1BP1 SCAMP1 RPS15A AP1S2 TMEM126B BCL2 HMGN1 YY1 TMEM14C UGP2 TRIM33
ATG3 PCNA APEX1 UBLCP1 NME2 SF3B5 SIAH1 SLC38A2 SMG1 EEF1D SRP14 RPS11 CNBP PURB ARL2BP RDH14 TMEM14DP MRPL3 SEC61G CLINT1 PSMB6 SS18 SETD3 ZFR AIF1
MRFAP1L1 HSP90AA4P PSMA4 PUM1 TMEM14EP TANK PAIP2 PMPCB CKLF
